Organism: Homo sapiens
Source: Enrichr library Rummagene signatures
Set type: gene sets mined from supplementary tables of open-access papers
Resource: https://rummagene.com/

Labelled down (429):
SLC39A13, CATIP, ITGA5, GALNTL5, SUCLG2, PCDHGA9, IL4I1, TRIQK, GLIS2, RPL34, EGFL7, DRC11, NRXN3, SLC15A3, OS9, CYP11A1, TLR5, DSCAM, PIWIL4, ADAM15, RTP1, DPP6, TXNDC12, ZBED5, PELP1,
BCAN, PDLIM3, TXNRD1, SLC7A7, PLCG1, SLC4A2, EEF2K, CCN5, FANCL, PRRX2, MRGPRF, PTPRM, DISC1, PHKA2, EIF4G2, FAM78B, LARGE1, PBX2, PCDHGB7, OR2A4, DLG1, NHSL1, OR4M2, MAP9, ARL8B,
FBXL13, PHF20L1, POLR2M, ALDH1L1, UPK3B, ATF5, TMEM184C, DNM3, MOB2, IL17RC, GREM1, CHMP6, SVIL, PDE4B, CRPPA, PCDHGB4, FREM3, NRGN, HEBP1, C2CD5, RAPGEF4, USP54, SLC9A8, MYRFL, SIK3,
CHRFAM7A, PARD6G, SLTM, IL1RAPL1, BDNF, LASP1, FCGR2C, HDAC2, SMG6, SAMD13, KHDRBS2, KMT2E, MLLT6, CSNK1A1, FCGR2A, ADARB2, FCGR2B, RASSF10, GRM7, KRTAP5-2, LEF1, KDM4A, IDH3B, SOX11, WDR11,
MCM3AP, PTPRN2, XAF1, POLG, CCDC146, TK2, PCBP1, EYA4, HAND2, NR2F2, CASP1, DIPK2B, BAIAP2, ZNF629, USP12, MYO5A, NKTR, PCDHGA4, CDCA7, DUS4L, WIPF1, PTPN22, CDKN2A, MAMDC2, RIC1,
PCDHGA10, CCT4, SMYD3, PCDHGB2, RCN1, WDFY3, RAB1B, ARHGEF5, GRK3, OR2A1, EFHD2, DNMBP, KCNQ5, CBLL1, CHST2, SUN2, CACFD1, PPM1F, DSG2, NR6A1, PCDHGB6, NMNAT3, NQO1, CHRNA7, MEF2C,
RAB1C, GALNTL6, LEO1, VWA1, RWDD1, AAMDC, PCDHGA3, LINC02210-CRHR1, ANK2, SIAH1, PRPF39, NFATC3, WDR27, MTPN, IQUB, ZNF143, NUBP2, PARP10, TSNAX, KRTAP5-10, NUDT14, PPM1A, TOPORS, NECTIN3, BAALC,
ING2, PGAP6, TMEM132A, LOXL4, MYPN, GCOM1, GPRC5D, VEGFC, SNX31, EFCAB14, SLC44A1, OR13G1, ING5, NSG2, SLC7A11, CEP170, NARS2, HOXA10, CD81, KHDRBS3, OR2A42, POU2F2, FXYD2, METTL9, MTHFD1,
PCDHGB1, OR4M1, SMARCAD1, KCNAB1, ZFTA, UVRAG, TNFRSF14, SLC17A6, ITGAD, KCNC4, RHPN1, CRHR1, TOP1, CD27, NOTCH1, MTUS1, RBBP6, STEAP3, PCDHGA1, FAM168A, MCMDC2, STAT4, ZDHHC4, UACA, PSMB7,
STEAP1B, PRKX, LRRC52, GML, ZBTB47, FOXN3, LNX1, LDLRAD4, PCDHGA8, KCNMB2, ZNF248, SLC24A3, KCNK15, IRX6, MYADM, NOL4L, PKP4, ZFHX4, BPTF, IGSF6, HYDIN, PODN, AFDN, GTF2A2, EML4,
ADAMTS17, ADAMTS9, LRRTM3, LCMT1, GMDS, TNK2, OFD1, CBLL2, OR4M2B, GALNT14, ORMDL3, ASB1, GAD1, ORC4, POU3F1, ANKRD34C, TTYH1, CTNNA3, GPR84, HAVCR2, ANP32B, UBB, OR14A2, CELF2, TMEM132D,
STARD7, SEMA3B, TSHZ2, SEMA6A, CDH12, PGP, ACKR3, PCDHGB8P, JAM2, FARP1, GABRG3, NOP14, ANKRD6, MUC20, GORAB, NRXN1, PCDHGA7, BNIP2, GABARAPL1, KTI12, CLNK, CYFIP2, SLCO5A1, SETD4, SRD5A3,
NCKAP5, REV3L, INHBA, HOXB6, HAO2, SYT1, RASAL2, IFNE, SH3BP5, IFT88, KCND3, OR6F1, LIMD2, CNIH2, TMEM184A, CYLD, RCC1, AEBP2, PDE5A, CNBD1, NDUFB6, CD59, PPP1R9A, AKAP13, GSPT1,
RIC3, RALA, RBMS3, SOX2, SRP54, PCDHGB5, FUT4, APBB1, LDHB, FANCC, DIAPH2, PRDM15, CDKN2B, ANKRD28, PCDHGA5, LITAF, PRKY, WDR81, LY6E, RUNX1T1, MAP7, KIAA0825, NUP62, ERICH3, CLCA4,
LPIN2, HYOU1, HOXD1, CP, DCST1, HPS3, PPP1R15B, MYZAP, TRIM13, OR2A7, LRP8, PPM1K, ETS1, GABARAPL3, PCDHGA6, GRPR, ASAH1, P4HB, LRP4, ATF7IP2, TMEM252, ATP2A1, CFAP100, VRK2, TM4SF1,
OVOL1, AHI1, TRIM17, PLET1, OTOA, STEAP1, EIPR1, HMGCS1, NRP1, BNIP3L, PTPRJ, MAGI2, SLCO2B1, NFASC, PLEKHA2, SEC14L4, DSP, TUBA1C, ULK4, CHN2, KRTAP5-7, ANKRD42, TRPM7, ROBO4, PCDHGA11,
TRAF3IP2, PIK3C2B, ABL2, PCDHGA2, FHL3, AMER3, S100A6, HS2ST1, CDH10, MYO9A, PCDH10, KCNRG, ISX, GTSF1, COG5, ZNF385A, TMEM18, THBS1, UTP11, GRIN2A, ACOT6, PKD1, L3MBTL4, PCGF3, DDX25,
ITFG1, TUBA1B, BUD23, AOAH

Set: PMC5531683-ppat.1006508.s006.xlsx-cluster Vs Mock down-Unnamed 18
Study: PMC5531683
